Organism: Homo sapiens
Source: miEAA, miRPathDB GO Biological process mature

microRNAs (4):
- hsa-miR-22-3p
- hsa-let-7g-3p
- hsa-miR-374c-3p
- hsa-miR-218-5p

microRNA set: V(D)J recombination
